GO term: calmodulin binding
Species: Schizosaccharomyces pombe
Database: Gene Ontology annotations
Description: Binding to calmodulin, a calcium-binding protein with many roles, both in the calcium-bound and calcium-free states.
Identifier: GO:0005516
Parent terms: is a protein binding
Aspect: molecular function
Evidence codes: IBA biological aspect of ancestor; IDA direct assay; IEA electronic annotation; IPI physical interaction; ISS sequence or structural similarity; NAS non-traceable author statement

Genes annotated directly (9):
- npg1 (GTPase regulator): enables, IBA
- tef103 (translation elongation factor EF-1 alpha Ef1a-c): enables, IDA PMID:10593605; IEA
- ppb1 (calcium-dependent serine/threonine protein phosphatase calcineurin catalytic subunit Ppb1): enables, IBA
- ssp1 (calcium/calmodulin-dependent (CaMKK) protein kinase Ssp1): enables, ISS PMID:19371376
- tef102 (translation elongation factor EF-1 alpha Ef1a-b): enables, IDA PMID:10593605; IEA
- mto1 (gamma tubulin complex linker Mto1): enables, IDA PMID:15004232
- rng2 (IQ motif containing GTPase activating protein): enables, IDA PMID:9635188; IPI with cam1 PMID:9635188; IBA
- cmk1 (calcium/calmodulin-dependent protein kinase Cmk1): enables, IDA PMID:10617667; IBA
- tef101 (translation elongation factor EF-1 alpha Ef1a-a): enables, IDA PMID:10593605; IEA

Complexes and other annotated entities (1):
- Calcineurin complex: enables, NAS PMID:25081204
